Organism: Mus musculus
Source: DoRothEA, low-confidence levels D and E
Confidence scale: A (highest, curated) to E (lowest, predicted from motifs or co-expression)

Confidence E, positive mode of regulation (418):
Sohlh1, Ddx4, Aldh1a2, Nrsn1, Otc, Cyp2d10, Ncoa4, Gria2, Ugt1a5, Septin3, Jakmip3, Igsf21, Hcn2, Nfrkb, Tjp2, Ndst1, Boc, Tnn, Nlrp4b, Zic2, Slc4a8, Cul4b, Nup50l, Dsg1c, Tecrl,
Ccdc150, Atp6v1b2, Hba-a2, Sst, Clk4, Hpca, Cend1, Gng3, Thpo, Gzmk, Nlrc5, Palmd, Pcnx4, Pacrg, Rnf220, Hs3st4, Atf7ip, Stk31, Neurod2, Syne2, Ppt1, Lpo, Eif4g3, Ermn, Cr2,
Mpdz, Neurod1, Cntnap4, Rptn, Slc36a1, Atxn3, Syt4, Creg2, Nup50, Slc25a30, Zfp595, Rapgef4, Helz, Caskin1, Fbxl16, Ica1l, Elavl3, Ncan, Ccdc91, 4930503L19Rik, Hnf4g, Kcnq2, Gng2, Cyb561a3, Pomp,
Als2cl, Bcan, Mansc1, Cmtm7, Lrch3, Prkcg, Spty2d1, Plppr5, Zfp738, Cyp2d34, Diras2, Sez6, Cntn2, Fam163b, Nefl, Ina, Tada2a, Prrt3, Jph3, Sox8, Synpr, Csrnp3, Cyp2d40, Cyp2d26, Fmn2,
Mog, Zfp280c, Robo2, Sytl4, Ergic1, Slc17a7, Adgrl3, Amer2, Cdh2, Ttc21b, D130043K22Rik, Nlrp4f, Dhx38, Zdhhc22, Ift57, Usp34, BC051142, Ubac2, Rasgrf1, Frg2f1, Or7a38, Ddn, Fstl5, Dsg1b, Kcnj4,
Scaper, Caln1, Piezo2, Pou3f3, Padi2, Rab24, Nav2, Mrln, Sez6l, Cacng3, Taf7l2, Ankar, Star, Grm4, Cast, Zfp36l1, Arpp21, Opalin, Fam149a, Sike1, Serpinb11, Myo18b, Rgs21, Atp2b2, Faim2,
Zbtb20, Marchf11, Tshz2, Camk2a, Gabra6, Mtus1, Celf3, Dad1, Scn11a, Ca10, Iqgap2, Hba-a1, Orc3, Bcas1, Or7a42, Mroh9, Nlrc4, Myh15, Eri3, Hpcal4, Hgd, Mlc1, Slc6a11, Plekhb1, Cd6,
Adgrb3, Tceanc, Tmprss2, Plppr1, Fam162a, Or8h10, Zfp189, Pla1a, Zfp953, Mapt, Utp15, Or8h9, Etnppl, Tlr3, Adcy8, Rabggtb, Rbbp5, Pacs1, 2310022A10Rik, Prl, Krt28, Il18rap, Mbnl2, Zfp827, Abca5,
Syt5, Trp53i11, Mmd2, Fam193b, Rab26, Mrpl19, Mobp, St8sia3, Or7a36, Acad11, Pou3f4, Grin1, Trappc6b, Ndufs1, Pkp2, Cc2d1b, Ylpm1, Slc45a4, Rangap1, Slco1a5, Fhl5, Usp40, Slc1a2, Pdyn, Tox2,
Nkx2-2, Elmo2, Kcnj9, Shroom2, Kif1a, Gpr19, Kcnj10, Paqr6, Zfp457, Cdc14a, Atp1a3, Or8h7, Mix23, Med15, Taf7l, Cfap70, Zdhhc7, Ccdc112, Defb13, Arsb, Hadhb, Gabra1, Golgb1, Sik3, Ikzf4,
Slc12a5, Kif5a, Pcgf5, Csmd3, Lrrc74a, Emb, Epb41, Ptprn, Zyg11b, Coq5, Fastkd2, Cul1, Pfkfb1, Cyp2d12, Hoxa9, Slc6a13, Gabra5, Cfap69, Ctnnd2, Lair1, Nup93, Rap1gap, Ankhd1, Ntsr2, Bid,
Dhx37, Timmdc1, Pls3, Spint3, Cdk5r2, Cerkl, Mff, Cdyl, Zfp260, Cd3g, Fyn, Upf2, Pclo, Gask1b, Mbp, Bfar, Vrk2, Mfn1, Htr2c, Hrh3, Slc26a7, Klhl2, Parp14, Gfap, Vstm2a,
Mt3, Or7a40, Grb14, Chmp3, Slain1, Slco1a4, Crat, Camkv, Slc24a2, Axin2, Cacng7, Fam227b, Nrep, Kdm7a, Lcp1, Rin1, Fbf1, Nsun6, Tlk1, Map2, Maskbp3, Ide, Wdpcp, Vstm2b, Rgs7,
Spock3, Gabrg1, Shisa5, Arid4b, Zic4, Acsm1, Trmt1l, Dsg1a, Or8h8, Stx6, Fam229b, Rph3a, Ugt1a2, Kifc1, Adam32, Mdh1b, Ctnna2, Cracd, Dpysl5, Kifc5b, Ephx4, Elfn2, Fabp7, Ankrd17, Mcts1,
Slc24a5, Aasdhppt, Mag, Nlrp4c, Pmp2, Top2b, Bnip3l, Mei1, Cyp2d22, Fut9, Slco1a6, Nkain4, Or5j3, Scrt1, Aacs, Pdpn, Stmn2, Poln, Radx, Acaca, Sncb, Dgat2l6, Mcmdc2, Melk, Caly,
Sipa1, Zfp106, Tmem45a, Dmd, Tubb4a, Il17f, Zkscan7, Nr2e1, Plekhb2, Mpped1, Tagln3, Nlrp4a, Tmem45a2, Babam2, Nlrp4e, Brwd1, Cyp2d9, Rfx7, Fap, Ascl4, Plp1, Cyp2d11, Akr1d1, Vsnl1, Mras,
Fbxo4, Uba5, Cplx2, Frmpd2, Has1, Tal2, Gabrg2, Ak5, Ovch2, Ppargc1b, Arhgap42, Olig2, Lhx2, Slco1a1, Mybpc3, Sowaha, Gad2, Inip

Transcription factor: Olig1 (oligodendrocyte transcription factor 1)
